Organism: Mus musculus
Source: CellMarker 2.0
Tissue: Embryo
Condition: normal

Marker genes (5):
- Hey2 (hairy/enhancer-of-split related with YRPW motif 2): experiment (PMID 32826903)
- Wif1 (Wnt inhibitory factor 1): experiment (PMID 32826903)
- Egr2 (early growth response 2): experiment (PMID 32826903)
- Prss56 (serine protease 56): experiment (PMID 32826903)
- Ntn5 (netrin 5): experiment (PMID 32826903)

Cell type: Boundary cap cell (BCC), Embryo
Papers: Single cell RNA sequencing identifies early diversity of sensory neurons forming via bi-potential intermediates. Nature communications 2020 (PMID 32826903)
